Organism: Homo sapiens
Source: Harmonizome dataset DisGeNET Gene-Disease Associations
Set type: disease
Association: gene-disease associations curated from genetic association studies
Measurement: genetic association by data aggregation from genome-wide association and other genetic association studies

Genes (22):
- ADIPOQ (adiponectin, C1Q and collagen domain containing)
- AIP (AHR interacting HSP90 co-chaperone)
- CDC73 (cell division cycle 73)
- CDKN1B (cyclin dependent kinase inhibitor 1B)
- CPE (carboxypeptidase E)
- CRHR1 (corticotropin releasing hormone receptor 1)
- GLP1R (glucagon like peptide 1 receptor)
- LINC02210-CRHR1 (LINC02210-CRHR1 readthrough)
- MAX (MYC associated transcriptional regulator X)
- MEN1 (menin 1)
- NOTCH1 (notch receptor 1)
- PRKAR1A (protein kinase cAMP-dependent type I regulatory subunit alpha)
- PTEN (phosphatase and tensin homolog)
- RET (ret proto-oncogene)
- SDHAF2 (succinate dehydrogenase complex assembly factor 2)
- SDHB (succinate dehydrogenase complex iron sulfur subunit B)
- SDHC (succinate dehydrogenase complex subunit C)
- SDHD (succinate dehydrogenase complex subunit D)
- SOD2 (superoxide dismutase 2)
- TMEM127 (transmembrane protein 127)
- TP53 (tumor protein p53)
- VHL (von Hippel-Lindau tumor suppressor)

Gene list: Carcinoma Of Endocrine Gland
Link: https://www.disgenet.org/browser/0/1/0/C1704374
